# T-5342126

Organism: Homo sapiens
Source: Probes & Drugs

Targets (5):
- CYP2C19 (cytochrome P450 family 2 subfamily C member 19): biochemical pActivity 4.7
- CYP1A2 (cytochrome P450 family 1 subfamily A member 2): biochemical pActivity 4.0
- CYP2D6 (cytochrome P450 family 2 subfamily D member 6 (gene/pseudogene)): biochemical pActivity 4.5
- CYP2C9 (cytochrome P450 family 2 subfamily C member 9): biochemical pActivity 4.37
- TLR4 (toll like receptor 4): cellular pActivity 4.47
